CAMK2A (calcium/calmodulin dependent protein kinase II alpha)
Homo sapiens, KEA3, ARCHS4.coexp library

Content: genes co-expressed with the kinase across public RNA-seq samples

Co-expressed genes (300):
ABCA2 ABR ADAM11 ADAM22 ADCY1 ADGRB1 ADGRB2 ADGRL1 ADORA1 AGAP2 AK5 ANK2 ANKRD24 APBA1 APBB1 APLP1 ARF3 ARHGDIG ARHGEF25 ARHGEF4 ARHGEF9 ARNT2 ASPNAT ATP1A2 ATP1A3
ATP2B2 ATP2B3 ATP6V0A1 ATP9A B3GAT1 BCL2L2 BRSK1 BRSK2 BSN CA11 CABP1 CACNG3 CACNG7 CADM2 CADM3 CALM1 CALM3 CALY CAMK2B CAMK2N1 CAMKK1 CAMKK2 CAMKV CAMTA2 CASKIN1
CBX7 CDH22 CDK5R2 CEND1 CHD5 CHN1 CHRM1 CHST1 CLCN4 CLIP3 CLSTN1 CLSTN3 CNTNAP1 CPLX1 CPLX2 CRACDL CREG2 CRTC1 CTNND2 DDN DGKZ DIRAS1 DIRAS2 DLG2 DLG4
DLGAP1 DLGAP3 DMTN DNAJB2 DNAJC6 DNM1 DOCK3 DUSP8 EEF1A2 ELFN2 EPB41L1 EXTL1 FAIM2 FAM131B FAM163B FAM219A FBXL16 FBXO2 FBXO41 FRMPD4 GABBR1 GABBR2 GABRD GABRG2 GALNT17
GALNT9 GAS7 GDI1 GIT1 GNAO1 GPR158 GPR162 GRIN1 GRIN2A GRIN2C GRM5 HAPLN4 HCN2 HPCA HPCAL4 HRH3 HSPA12A IDS IGSF8 IQSEC2 IQSEC3 ITPK1 JPH3 JPH4 KBTBD11
KCNA1 KCNA2 KCNAB2 KCNC1 KCNC3 KCNH3 KCNJ4 KCNJ9 KCNQ2 KCNQ5 KCNS1 KCNT1 KIAA0513 KIAA1549L KIF1A KIF3C KIF5A KIFC2 KLC2 KNDC1 LGI3 LINGO1 LMTK1 LMTK3 LRRC4B
LRTM2 LYNX1 MAP1A MAP3K10 MAPK8IP1 MAPK8IP2 MAPK8IP3 MAPRE3 MAPT MBP MCF2L MGAT3 MGAT5B MOBP MPPED1 MTSS2 MTURN NAP1L2 NAPB NCDN NCS1 NDRG2 NDRG4 NGB NGEF
NMNAT2 NPTX1 NPTXR NRGN NRXN2 NSF NSMF NXPH3 NYAP1 OLFM1 OPCML PACSIN1 PALM PAQR6 PDE2A PDXP PDZD4 PEX5L PGBD5 PHF24 PHYHIP PI4KA PIANP PIP4K2B PIP5K1C
PITPNM3 PKD1 PLEKHB1 PNCK PNMA2 PNMA3 PNMA8B PPFIA3 PPFIA4 PPP2R2C PPP3R1 PREPL PRKAR1B PRKCB PRKCG PRKCZ PRRT1 PRRT2 PSD PSD3 RAB11FIP4 RAB3A RAB6B RAP1GAP RAPGEF4
RAPGEF5 RASGRF1 RBFOX1 RBFOX3 RIMS3 RIMS4 RNF112 RPH3A RTN3 RUNDC3A SCAMP5 SCN1B SCN2A SCN2B SCN4B SCN8A SEPTIN3 SEPTIN4 SEPTIN5 SEPTIN8 SH3GL2 SHANK1 SHC3 SLC12A5 SLC17A7
SLC22A17 SLC25A22 SLC25A23 SLC6A17 SLC6A7 SLC8A2 SMIM10L2A SMIM10L2B SNAP25 SNAP91 SNCB SNPH SOWAHA SPTAN1 SPTBN2 SPTBN4 SRCIN1 STMN3 STX1A STX1B STXBP1 SULT4A1 SV2A SV2B SYN1
SYN2 SYNGR1 SYP SYT7 TAFA5 TEF THRA THY1 TMEM130 TMEM151A TMEM151B TMEM59L TMOD2 TOLLIP TOM1L2 TPPP TTBK1 TUBB4A UNC13A UNC5A VAMP2 VSNL1 YWHAG YWHAH ZNF365
